# Clock (clock circadian regulator)

Organism: Mus musculus
Source: TFLink, small-scale evidence

Targets (15):
- Bhlhe41 (basic helix-loop-helix family, member e41): chromatin immunoprecipitation assay, inferred by curator [GTRD, TRRUST]; PMID 16267380, 29087512, 27924024, 14672706
- Nampt (nicotinamide phosphoribosyltransferase): chromatin immunoprecipitation assay, inferred by curator [GTRD, TRRUST]; PMID 27924024, 29087512, 19299583
- Nr0b2 (nuclear receptor subfamily 0, group B, member 2): chromatin immunoprecipitation assay, inferred by curator [GTRD, TRRUST]; PMID 29087512, 27924024, 20674862
- Bhlhe40 (basic helix-loop-helix family, member e40): chromatin immunoprecipitation assay, inferred by curator [GTRD, TRRUST]; PMID 16267380, 29087512, 27924024, 19032342
- Per2 (period circadian clock 2): inferred by curator [TRRUST]; PMID 15817303, 29087512, 24051492
- Thbd (thrombomodulin): inferred by curator [TRRUST]; PMID 17848551, 29087512
- Cry1 (cryptochrome circadian regulator 1): chromatin immunoprecipitation assay, inferred by curator [GTRD, TRRUST]; PMID 15817303, 29087512, 27924024
- Scnn1a (sodium channel, nonvoltage-gated 1 alpha): inferred by curator [TRRUST]; PMID 29087512, 20868778
- Per1 (period circadian clock 1): chromatin immunoprecipitation assay, inferred by curator [GTRD, TRRUST]; PMID 16267380, 21479263, 12397359, 12544823, 27924024, 29087512 and 2 more
- Dbp (D site albumin promoter binding protein): chromatin immunoprecipitation assay, inferred by curator [GTRD, TRRUST]; PMID 16474407, 29087512, 27924024
- Serpine1 (serine (or cysteine) peptidase inhibitor, clade E, member 1): inferred by curator [TRRUST]; PMID 20400680, 29087512
- Tpo (thyroid peroxidase): inferred by curator [TRRUST]; PMID 29087512, 22284746
- Cry2 (cryptochrome circadian regulator 2): chromatin immunoprecipitation assay, inferred by curator [GTRD, TRRUST]; PMID 15817303, 29087512, 27924024
- Serpine2 (serine (or cysteine) peptidase inhibitor, clade E, member 2): chromatin immunoprecipitation assay, inferred by curator [GTRD, TRRUST]; PMID 20400680, 29087512, 27924024
- Vwf (Von Willebrand factor): inferred by curator [TRRUST]; PMID 29087512, 20658528
